# inositol-1,5-bisdiphosphate-2,3,4,6-tetrakisphosphate 1-diphosphatase activity

Organism: Candida albicans SC5314
Source: Gene Ontology annotations
Aspect: molecular function
Evidence codes: IEA electronic annotation

Catalysis of the reaction: 1,5-bisdiphospho-1D-myo-inositol 2,3,4,6-tetrakisphosphate + H2O = 5-diphospho-1D-myo-inositol 1,2,3,4,6-pentakisphosphate + phosphate + H+.

Genes annotated directly (2):
- SIW14 (putative tyrosine protein phosphatase): enables, IEA
- VIP1: enables, IEA

Identifier: GO:0052846
Synonyms: inositol 1,5-bisdiphosphate 2,3,4,6-tetrakisphosphate 1-diphosphatase activity; inositol 1,5-bispyrophosphate 2,3,4,6-tetrakisphosphate 1-pyrophosphatase activity
Parent terms: is a inositol bisdiphosphate tetrakisphosphate diphosphatase activity
